# PMC3040129-1477-7827-9-14.nxml--Down-regulated Genes

Organism: Homo sapiens
Source: Enrichr library Rummagene signatures
Set type: gene sets mined from supplementary tables of open-access papers
Resource: https://rummagene.com/

Labelled down (12):
- E2F1 (E2F transcription factor 1)
- ELK1 (ETS transcription factor ELK1)
- FOXF2 (forkhead box F2)
- JUN (Jun proto-oncogene, AP-1 transcription factor subunit)
- MECOM (MDS1 and EVI1 complex locus)
- NR2F2 (nuclear receptor subfamily 2 group F member 2)
- PBX1 (PBX homeobox 1)
- SOX5 (SRY-box transcription factor 5)
- SREBF1 (sterol regulatory element binding transcription factor 1)
- SRF (serum response factor)
- TCF12 (transcription factor 12)
- TCF3 (transcription factor 3)

Study: PMC3040129
